Organism: Homo sapiens
Source: Gene Ontology annotations
Aspect: biological process
Evidence codes: IDA direct assay

Genes annotated directly (1):
- TIRAP (TIR domain containing adaptor protein): involved in, IDA PMID:18583567

GO term: positive regulation of interleukin-15 production
Any process that activates or increases the frequency, rate, or extent of interleukin-15 production.
Identifier: GO:0032738
Synonyms: positive regulation of IL-15 production; up regulation of interleukin-15 production; up-regulation of interleukin-15 production; upregulation of interleukin-15 production
Parent terms: is a positive regulation of cytokine production; is a regulation of interleukin-15 production
Regulates: positively regulates interleukin-15 production
